DIMETHYLPHENYLPIPERAZINIUM IODIDE
Homo sapiens, DGIdb

Targets (4):
- APOBEC3A (apolipoprotein B mRNA editing enzyme catalytic subunit 3A): DTC
- APOBEC3G (apolipoprotein B mRNA editing enzyme catalytic subunit 3G): DTC
- EHMT2 (euchromatic histone lysine methyltransferase 2): DTC
- KDM4A (lysine demethylase 4A): DTC
